# fibroblast cell line

Organism: Homo sapiens
Source: Harmonizome dataset TISSUES Curated Tissue Protein Expression Evidence Scores
Set type: tissue
Association: protein-tissue associations by integrating evidence from manual literature curation
Measurement: association by literature curation

Genes (14):
ARID5A, FGFR1, GCLC, EXOC4, SCFD1, TNFRSF10C, LTBP2, TNFRSF10B, SFRP1, SERPINF1, TUBB, TNFRSF10D, CAD, MTHFD1
